# TRERF1 (transcriptional regulating factor 1)

Organism: Homo sapiens
Source: ChEA3 tissue library, muscle
Content: genes co-expressed with the factor in samples of this tissue

Co-expressed genes (300):
WIPF1, SGCE, PCDHGC3, SRGAP2, ABL1, PLD2, FGFR1, MAPK7, SH3PXD2B, EPB41L2, RNF24, CAPN5, NFATC4, POGLUT3, WASF2, PCOLCE, MTMR11, TCF3, NUMBL, RARG, LAMA4, MOV10, MARCKS, DOCK1, ANKS6,
SPRED2, ARHGEF10, FGD1, HGSNAT, TMEM248, CDC25B, CLIP3, TCF7L2, STAT6, MAPK8IP1, ATP8B2, AKAP12, ASAP1, MARVELD1, HDAC7, SKI, ADCY3, EHBP1, TSHZ3, EHD2, PLAGL1, KCND1, CLSTN1, VAT1, MYD88,
NLGN2, SLC2A10, GNA12, AMPD2, EXT1, PIP5K1C, TBC1D2B, SCARA3, GLI3, DDAH2, KIAA0753, GLI2, ZNF521, LPCAT1, CDC42EP4, UNC119B, SEMA3A, LPIN2, IL17RD, COL6A2, PABPC1, C14orf132, STK36, TULP3, CREB3L1,
RIN3, LAMB1, TRIOBP, ZFP36L2, RAB42, PCDH18, POLR2A, CYFIP1, FBXO17, CACNB3, CRTAP, DAP, TCF12, NID1, B3GNT9, TWSG1, PTPRA, MEX3D, TRAF7, COL6A1, NEK6, RALGPS2, GOLPH3, PTPN9, PCGF2,
GNAI2, TMEM214, CNOT12, CYBC1, RAB34, COLEC12, ZYX, CHST14, IP6K1, DZIP1, GAL3ST4, MBTPS1, CORO1B, PRCP, PHETA2, SNX33, MPZL1, COL1A2, EMILIN1, GPSM1, CHD3, G6PD, TNPO2, RRBP1, CDK20,
KDELR2, C17orf58, ARHGEF40, GJC2, STXBP1, ERLIN1, RBM15B, OLFML1, ADGRL2, AIDA, TIMP2, ELF4, ARHGAP20, MAN2B1, EEIG1, CPT1C, RECK, ATL1, SPIN1, ARAP1, SSH3, P3H3, LDOC1, LPAR1, PIK3R2,
SLC25A22, PIANP, SAMD4B, MBOAT7, BCORL1, LRIG3, PLXND1, MAP3K12, SEPTIN10, MRGPRF, TRPV4, CPNE1, SCAMP4, RAB7B, TMEM119, PDCD4, TTYH3, MDGA1, SEPTIN2, CD81, KAZN, NADK, GPR161, MATN2, MINK1,
GNL1, NAB2, MXRA8, TNFRSF1A, TRIP6, CSNK2A2, MTCL2, C5, TKT, ASIC1, PRSS12, CLIP2, UBE2Z, DENND2A, EFS, PTMS, MBOAT2, OGN, JAZF1, PPM1M, TLCD3A, CAMKK2, XPO6, SHISA5, BACE1,
RUSF1, TBC1D16, NRSN2, TXLNA, BASP1, CTBP2, TMEM198B, TPBG, ARHGEF5, CABLES1, CDC42EP5, CDC42EP2, TTC7A, TBL1X, PLPP3, NDN, THBS3, DNM1, UBTD2, KANK2, MTCL1, SEPTIN9, EPHB4, DCTD, GNB3,
TBC1D5, IER5L, ATXN7L1, RASSF2, RAB13, PRMT2, ZNF618, GRK5, MOXD1, GLT8D1, ZC3H7B, MMP2, PDGFRB, SHKBP1, LRP10, FAM107B, S1PR2, HNRNPUL1, TPST1, UBAP2L, SEPTIN8, ADAM33, FOXF1, PCNX3, ARPC1B,
NR2F1, TRIM46, SLC16A2, MEIS3P1, TMEM184B, CREB3L2, CD276, POFUT2, PDGFRA, GLIS2, RPL28, KITLG, GRN, PML, IQCE, SNX17, CALHM2, FKBP9, SCRN1, RAB3IL1, ATN1, CLMP, HHIPL1, SERP1, SEC31A,
STAC, OSBPL5, KLF3, IMPDH1, KIRREL1, RP11-196G11.1, ADGRA2, RAB5C, VWA5A, PLEKHO2, CTTN, HIC1, RBPJ, SLC25A43, NAALADL1, SLC71A2, VASN, KDELR1, SH3GL1, PHF13, CERCAM, SLC1A5, SGSH, KLF4, AXL
